Organism: Rattus norvegicus
Source: miEAA, GO Annotations indirect mature

microRNAs (1):
rno-miR-1-3p

microRNA set: isotype switching to IgG isotypes (GO:0048291)
